Gene set: peptidyl-asparagine modification (GO:0018196)
Species: Caenorhabditis elegans
Database: WormEnrichr library Coexpression Predicted GO Biological Process 2018
Set type: genes predicted for the term from their co-expression with genes already linked to it

Genes (178):
adm-4, myrf-2, mig-23, copd-1, imb-2, pam-1, amx-1, arf-5, lrr-1, aph-1, mcm-7, sel-1, soap-1, cid-1, csn-2, bath-42, slc-17.2, ebp-1, tba-2, lag-1, mcm-4, rfc-4, bli-4, let-721, nepr-1,
toe-2, tmed-1, chd-3, ddx-17, hcf-1, tsp-12, plrg-1, edc-3, ZK858.6, gmpr-1, let-92, capg-2, lmn-1, ctf-8, rde-2, mboa-6, C56G2.5, act-2, fzy-1, cec-3, ifet-1, rpt-3, ostd-1, lex-1, coh-1,
cdk-1, ribo-1, flh-1, K11G12.6, prps-1, ostb-1, ech-1.2, tlf-1, usp-5, tceb-3, panl-2, mans-1, gpaa-1, hda-1, patr-1, ify-1, nrde-3, emb-5, ape-1, rpt-2, dsh-2, ruvb-2, sdc-1, zipt-2.4, gfi-3,
cnep-1, pafo-1, him-10, gip-1, czw-1, C47D12.2, isw-1, spt-16, F13H10.3, hsr-9, pigb-1, pink-1, prp-6, F19B6.1, git-1, prp-19, row-1, lam-1, sec-8, C55B6.1, cpsf-1, tba-1, npp-10, T16G12.6, mnat-1,
hsp-3, cdl-1, C14B9.2, lin-53, pdi-2, tag-123, mep-1, smn-1, erd-2.2, panl-3, pdi-1, lam-2, spr-4, pkc-3, npp-22, tlk-1, F26H9.5, wdr-5.1, tftc-3, prp-39, pat-3, stt-3, pcn-1, sir-2.1, unc-40,
eef-1A.1, knl-1, csn-3, mec-15, sel-10, ZK686.3, ubq-1, ergo-1, cup-5, aagr-3, srp-7, prp-8, ari-1.3, got-2.1, syf-3, imp-2, srgp-1, rpa-1, pdi-3, sftb-1, sur-2, hse-5, cogc-5, npp-19, sec-61.A,
tut-2, cam-1, fbxl-2, lin-35, rsa-1, paa-1, math-33, ire-1, epi-1, mett-10, zyg-12, pfd-6, efl-1, crt-1, set-2, npp-11, rnr-1, imp-1, nra-2, eftu-2, rnr-2, catp-8, zen-4, cpsf-3, swan-1,
tbg-1, xpo-7, ubc-7
